# positive regulation of neuron differentiation

Organism: Homo sapiens
Source: Harmonizome dataset GO Biological Process Annotations 2025
Set type: biological process
Association: gene-biological process associations from curated gene annotations
Measurement: association by literature curation

Any process that activates or increases the frequency, rate or extent of neuron differentiation. (Gene Ontology, GO_0045666)

Genes (43):
- TCF7L1 (transcription factor 7 like 1)
- ZEB1 (zinc finger E-box binding homeobox 1)
- DLX2 (distal-less homeobox 2)
- ADRA2C (adrenoceptor alpha 2C)
- NGF (nerve growth factor)
- ECT2 (epithelial cell transforming 2)
- HEYL (hes related family bHLH transcription factor with YRPW motif like)
- CPNE1 (copine 1)
- SIN3A (SIN3 transcription regulator family member A)
- DMD (dystrophin)
- REST (RE1 silencing transcription factor)
- TRIM32 (tripartite motif containing 32)
- ZC4H2 (zinc finger C4H2-type containing)
- PROX1 (prospero homeobox 1)
- KCTD11 (potassium channel tetramerization domain containing 11)
- NEUROD2 (neuronal differentiation 2)
- GPRC5B (G protein-coupled receptor class C group 5 member B)
- MEF2C (myocyte enhancer factor 2C)
- FGFR1 (fibroblast growth factor receptor 1)
- NRCAM (neuronal cell adhesion molecule)
- HOXD3 (homeobox D3)
- ASCL1 (achaete-scute family bHLH transcription factor 1)
- PCP4 (Purkinje cell protein 4)
- ATOH1 (atonal bHLH transcription factor 1)
- NKX2-5 (NK2 homeobox 5)
- MMD2 (monocyte to macrophage differentiation associated 2)
- TCF7L2 (transcription factor 7 like 2)
- MMD (monocyte to macrophage differentiation associated)
- VWC2 (von Willebrand factor C domain containing 2)
- GDPD5 (glycerophosphodiester phosphodiesterase domain containing 5)
- RHOA (ras homolog family member A)
- LINC02762 (long independently transcribed non-coding RNA 2762)
- IMPACT (impact RWD domain protein)
- NEUROG1 (neurogenin 1)
- FGF20 (fibroblast growth factor 20)
- ADRA2B (adrenoceptor alpha 2B)
- NEUROD1 (neuronal differentiation 1)
- BEND6 (BEN domain containing 6)
- ARHGEF2 (Rho/Rac guanine nucleotide exchange factor 2)
- SOX11 (SRY-box transcription factor 11)
- DLX1 (distal-less homeobox 1)
- APP (amyloid beta precursor protein)
- BMP2 (bone morphogenetic protein 2)

Link: http://amigo.geneontology.org/amigo/term/GO:0045666
